Organism: Mus musculus (genes given as human orthologs)
Source: Harmonizome dataset MPO Gene-Phenotype Associations
Set type: phenotype
Association: gene-phenotype associations from phenotyping studies of knockout mice
Measurement: association by various assays depending on phenotype

Genes (88):
- ADGRA2 (adhesion G protein-coupled receptor A2)
- AGA (aspartylglucosaminidase)
- AK7 (adenylate kinase 7)
- ANK2 (ankyrin 2)
- ANP32B (acidic nuclear phosphoprotein 32 family member B)
- AP4E1 (adaptor related protein complex 4 subunit epsilon 1)
- ARNT2 (aryl hydrocarbon receptor nuclear translocator 2)
- ARX (aristaless related homeobox)
- ASPA (aspartoacylase)
- ASPM (assembly factor for spindle microtubules)
- ATF2 (activating transcription factor 2)
- ATP1B2 (ATPase Na+/K+ transporting subunit beta 2)
- ATXN1L (ataxin 1 like)
- B4GALT2 (beta-1,4-galactosyltransferase 2)
- BASP1 (brain abundant membrane attached signal protein 1)
- BBS1 (Bardet-Biedl syndrome 1)
- BBS2 (Bardet-Biedl syndrome 2)
- BBS4 (Bardet-Biedl syndrome 4)
- BRD7 (bromodomain containing 7)
- CABLES1 (Cdk5 and Abl enzyme substrate 1)
- CACNA1C (calcium voltage-gated channel subunit alpha1 C)
- CD247 (CD247 molecule)
- CDK5RAP2 (CDK5 regulatory subunit associated protein 2)
- CDON (cell adhesion associated, oncogene regulated)
- CFL1 (cofilin 1)
- CHL1 (cell adhesion molecule L1 like)
- CHN1 (chimerin 1)
- CLCN3 (Cl-/H+ antiporter 3)
- COL18A1 (collagen type XVIII alpha 1 chain)
- COL4A1 (collagen type IV alpha 1 chain)
- DNAAF2 (dynein axonemal assembly factor 2)
- DNAH5 (dynein axonemal heavy chain 5)
- DSCAM (DS cell adhesion molecule)
- EFHC1 (EF-hand domain containing 1)
- EIF4H (eukaryotic translation initiation factor 4H)
- FES (FES proto-oncogene, tyrosine kinase)
- FGFR2 (fibroblast growth factor receptor 2)
- FGFRL1 (fibroblast growth factor receptor like 1)
- FZD3 (frizzled class receptor 3)
- HSD17B2 (hydroxysteroid 17-beta dehydrogenase 2)
- HSF2 (heat shock transcription factor 2)
- HTT (huntingtin)
- HYDIN (HYDIN axonemal central pair apparatus protein)
- IFT172 (intraflagellar transport 172)
- ITGB8 (integrin subunit beta 8)
- KIDINS220 (kinase D interacting substrate 220)
- KIF2A (kinesin family member 2A)
- L1CAM (L1 cell adhesion molecule)
- LBR (lamin B receptor)
- LUZP1 (leucine zipper protein 1)
- MAP1B (microtubule associated protein 1B)
- MAPK8IP3 (mitogen-activated protein kinase 8 interacting protein 3)
- MARCKSL1 (MARCKS like 1)
- MKKS (MKKS centrosomal shuttling protein)
- MKS1 (MKS transition zone complex subunit 1)
- NFIB (nuclear factor I B)
- NFIX (nuclear factor I X)
- NPAS3 (neuronal PAS domain protein 3)
- NR2E1 (nuclear receptor subfamily 2 group E member 1)
- NRDC (nardilysin convertase)
- OTC (ornithine transcarbamylase)
- PAFAH1B1 (platelet activating factor acetylhydrolase 1b regulatory subunit 1)
- PATZ1 (POZ/BTB and AT hook containing zinc finger 1)
- PDE11A (phosphodiesterase 11A)
- PHGDH (phosphoglycerate dehydrogenase)
- PLXNB2 (plexin B2)
- PRNP (prion protein (Kanno blood group))
- PROS1 (protein S)
- PTPN9 (protein tyrosine phosphatase non-receptor type 9)
- RB1 (RB transcriptional corepressor 1)
- RND3 (Rho family GTPase 3)
- RPS6KA5 (ribosomal protein S6 kinase A5)
- RPS7 (ribosomal protein S7)
- SCN8A (sodium voltage-gated channel alpha subunit 8)
- SDCCAG8 (SHH signaling and ciliogenesis regulator SDCCAG8)
- SLC17A6 (solute carrier family 17 member 6)
- SLC25A12 (solute carrier family 25 member 12)
- SOX2 (SRY-box transcription factor 2)
- SRGAP3 (SLIT-ROBO Rho GTPase activating protein 3)
- TEAD1 (TEA domain transcription factor 1)
- TSKU (tsukushi, small leucine rich proteoglycan)
- TUBB2B (tubulin beta 2B class IIb)
- USP18 (ubiquitin specific peptidase 18)
- VAC14 (VAC14 component of PIKFYVE complex)
- VANGL2 (VANGL planar cell polarity protein 2)
- WASF1 (WASP family member 1)
- ZIC2 (Zic family zinc finger 2)
- ZNF423 (zinc finger protein 423)

Set: abnormal brain ventricle size
Link: http://www.informatics.jax.org/searches/Phat.cgi?id=MP:0013229
